negative regulation of dopaminergic neuron differentiation
Gallus gallus, Gene Ontology annotations

Any process that stops, prevents or reduces the frequency, rate or extent of dopaminergic neuron differentiation.

Identifier: GO:1904339
Synonyms: down regulation of dopaminergic neuron differentiation; down-regulation of dopaminergic neuron differentiation; downregulation of dopaminergic neuron differentiation
Parent terms: is a negative regulation of neuron differentiation; is a regulation of dopaminergic neuron differentiation
Regulates: negatively regulates dopaminergic neuron differentiation
Aspect: biological process
Evidence codes: IEA electronic annotation

Genes annotated directly (1):
- SHH (sonic hedgehog): involved in, IEA
